FcIgER -> ELK-SRF Signaling
Homo sapiens, Enrichr library Elsevier Pathway Collection

Set type: genes taking part in a curated pathway
Resource: http://www.transgene.ru/disease-pathways/

Genes (27):
- MAPK3 (mitogen-activated protein kinase 3)
- ITPR1 (inositol 1,4,5-trisphosphate receptor type 1)
- LCK (LCK proto-oncogene, Src family tyrosine kinase)
- RAC1 (Rac family small GTPase 1)
- PDPK1 (3-phosphoinositide dependent protein kinase 1)
- PAK1 (p21 (RAC1) activated kinase 1)
- SRF (serum response factor)
- MAP2K1 (mitogen-activated protein kinase kinase 1)
- MAP2K2 (mitogen-activated protein kinase kinase 2)
- RASGRP1 (RAS guanyl releasing protein 1)
- SHC1 (SHC adaptor protein 1)
- SYK (spleen associated tyrosine kinase)
- FCGR3A (Fc gamma receptor IIIa)
- ELK1 (ETS transcription factor ELK1)
- VAV1 (vav guanine nucleotide exchange factor 1)
- SOS1 (SOS Ras/Rac guanine nucleotide exchange factor 1)
- ZAP70 (zeta chain of T cell receptor associated protein kinase 70)
- CD247 (CD247 molecule)
- PLCG1 (phospholipase C gamma 1)
- RAF1 (Raf-1 proto-oncogene, serine/threonine kinase)
- LCP2 (lymphocyte cytosolic protein 2)
- MAPK1 (mitogen-activated protein kinase 1)
- MAPKAPK2 (MAPK activated protein kinase 2)
- RASGRF1 (Ras protein specific guanine nucleotide releasing factor 1)
- GRB2 (growth factor receptor bound protein 2)
- ELK4 (ETS transcription factor ELK4)
- LAT (linker for activation of T cells)
